# liver disease

Organism: Danio rerio
Source: Alliance of Genome Resources disease annotations
Further genes annotated only to more specific terms: 1105
Evidence codes: IEA electronic annotation; TAS traceable author statement

Pathological processes of the LIVER.

Associated genes (281):
- gpx1a: implicated via orthology, IEA based on Gpx1 (Rno)
- cfhl1: marker via orthology, IEA based on Cfh (Rno) | implicated via orthology, IEA based on CFH (Hsa)
- pck1 (phosphoenolpyruvate carboxykinase 1 (soluble)): implicated via orthology, IEA based on PCK1 (Hsa)
- mapk8b: marker via orthology, IEA based on Mapk8 (Rno)
- bcl2l1: marker via orthology, IEA based on Bcl2l1 (Rno)
- ugt1a4: implicated via orthology, IEA based on UGT1A1 (Hsa)
- fbn1: marker via orthology, IEA based on Fbn1 (Rno)
- gsr: marker via orthology, IEA based on Gsr (Rno)
- oxt: implicated via orthology, IEA based on AVP (Hsa)
- mmp9: marker via orthology, IEA based on Mmp9 (Rno)
- cpox: marker via orthology, IEA based on Cpox (Rno) | implicated via orthology, IEA based on CPOX (Hsa)
- epoa: implicated via orthology, IEA based on EPO (Hsa)
- prkcsh: implicated via orthology, IEA based on PRKCSH (Hsa)
- nfkbiab: marker via orthology, IEA based on Nfkbia (Rno)
- cs (citrate synthase): implicated via orthology, IEA based on Cs (Rno)
- mt-nd6: marker via orthology, IEA based on Mt-nd6 (Rno)
- mhc1zea: implicated via orthology, IEA based on HFE (Hsa)
- si:dkey-78a14.5: implicated via orthology, IEA based on NAT2 (Hsa)
- cxcl8b.1 (C-X-C motif chemokine ligand 8b, tandem duplicate 1): marker via orthology, IEA based on CXCL8 (Hsa)
- ccdc47: implicated via orthology, IEA based on CCDC47 (Hsa)
- actb1 (actin, beta 1): marker via orthology, IEA based on Actb (Rno)
- g6pc1b: marker via orthology, IEA based on G6PC1 (Hsa)
- c3a.2: marker via orthology, IEA based on C3 (Rno)
- caspbl: marker via orthology, IEA based on Casp12 (Rno)
- cftr: implicated via orthology, IEA based on CFTR (Hsa)
- g6pc1a.2: marker via orthology, IEA based on G6PC1 (Hsa)
- tradd: marker via orthology, IEA based on Tradd (Rno)
- abcg2d: marker via orthology, IEA based on Abcg2 (Rno)
- cast: marker via orthology, IEA based on Cast (Rno)
- kdsr: implicated, TAS (muz106) PMID:30718751
- cpt1aa: marker via orthology, IEA based on Cpt1a (Rno)
- zgc:113828: implicated via orthology, IEA based on SERPINA1 (Hsa)
- trmu: implicated via orthology, IEA based on Trmu (Mmu)
- zgc:123107 (zgc:123107): implicated via orthology, IEA based on HLA-DQA1 (Hsa)
- mhc2dgb: implicated via orthology, IEA based on HLA-DQB1 (Hsa) | marker via orthology, IEA based on HLA-DPB1 (Hsa)
- nr1i2: implicated via orthology, IEA based on NR1I2 (Hsa)
- ugt1b7: implicated via orthology, IEA based on UGT1A1 (Hsa)
- fech: marker via orthology, IEA based on Fech (Rno)
- npm1b (nucleophosmin 1b): marker via orthology, IEA based on Npm1 (Rno)
- adipor2: marker via orthology, IEA based on Adipor2 (Rno)
- gstp1.2: marker via orthology, IEA based on Gstp1 (Rno) | implicated via orthology, IEA based on GSTP1 (Hsa)
- mfn2: marker via orthology, IEA based on Mfn2 (Rno)
- epor: marker via orthology, IEA based on Epor (Rno)
- mhc1zda: implicated via orthology, IEA based on HFE (Hsa)
- hgfb (hepatocyte growth factor b): implicated via orthology, IEA based on HGF (Hsa)
- hbba2: implicated via orthology, IEA based on HBB (Hsa)
- c3a.1: marker via orthology, IEA based on C3 (Rno)
- ak4: marker via orthology, IEA based on Ak4 (Rno)
- il1b: implicated via orthology, IEA based on Il1b (Rno)
- hbl2: implicated via orthology, IEA based on MBL2 (Hsa)
- notch1b: marker via orthology, IEA based on NOTCH1 (Hsa)
- mhc2dga: implicated via orthology, IEA based on HLA-DQA1 (Hsa)
- glula: marker via orthology, IEA based on GLUL (Hsa)
- atp5f1b: marker via orthology, IEA based on Atp5f1b (Rno)
- jak2b: implicated via orthology, IEA based on Jak2 (Rno)
- endog: marker via orthology, IEA based on Endog (Rno)
- sco2: implicated via orthology, IEA based on SCO1 (Sce)
- hmgb1b: marker via orthology, IEA based on Hmgb1 (Rno)
- proca: marker via orthology, IEA based on PROC (Hsa)
- ptgs2a: marker via orthology, IEA based on Ptgs2 (Rno)
- ptgs2b (prostaglandin-endoperoxide synthase 2b): marker via orthology, IEA based on Ptgs2 (Rno)
- mapk8a: marker via orthology, IEA based on Mapk8 (Rno)
- ugt1b4: implicated via orthology, IEA based on UGT1A1 (Hsa)
- casp8: marker via orthology, IEA based on Casp8 (Rno)
- prkaa1 (protein kinase, AMP-activated, alpha 1 catalytic subunit): marker via orthology, IEA based on Prkaa1 (Rno)
- adrb2a: marker via orthology, IEA based on Adrb2 (Rno)
- hmbsb: marker via orthology, IEA based on Hmbs (Rno)
- ahr1a: marker via orthology, IEA based on Ahr (Rno)
- mhc2dab: marker via orthology, IEA based on HLA-DPB1 (Hsa) | implicated via orthology, IEA based on HLA-DQB1 (Hsa)
- vwf: marker via orthology, IEA based on Vwf (Rno)
- acta2: marker via orthology, IEA based on Acta2 (Rno)
- sod2: implicated via orthology, IEA based on SOD2 (Hsa); IEA based on Sod2 (Rno)
- si:dkey-78a14.4: implicated via orthology, IEA based on NAT2 (Hsa)
- enpp2l: marker via orthology, IEA based on Enpp2 (Rno)
- vegfab: implicated via orthology, IEA based on VEGFA (Hsa), Vegfa (Rno) | marker via orthology, IEA based on Vegfa (Rno)
- mir122: marker via orthology, IEA based on MIR122 (Hsa)
- tnfrsf1a: marker via orthology, IEA based on Tnfrsf1a (Rno)
- tert: implicated via orthology, IEA based on TERT (Hsa)
- hspa8: marker via orthology, IEA based on Hspa8 (Rno)
- abcb11a: implicated via orthology, IEA based on ABCB11 (Hsa)
- dnaja2a: marker via orthology, IEA based on Dnaja2 (Rno)
- gfer: implicated via orthology, IEA based on GFER (Hsa), Gfer (Rno) | marker via orthology, IEA based on Gfer (Rno)
- zgc:158846: implicated via orthology, IEA based on KRT8 (Hsa)
- hspb1: marker via orthology, IEA based on Hspb1 (Rno)
- il10 (interleukin 10): implicated via orthology, IEA based on Il10 (Rno)
- atp5f1a: marker via orthology, IEA based on Atp5f1a (Rno)
- hbl4: implicated via orthology, IEA based on MBL2 (Hsa)
- ephb4b: marker via orthology, IEA based on EPHB4 (Hsa)
- mthfr: implicated via orthology, IEA based on MTHFR (Hsa)
- krt18b: implicated via orthology, IEA based on KRT18 (Hsa) | marker via orthology, IEA based on KRT18 (Hsa)
- vegfaa: implicated via orthology, IEA based on VEGFA (Hsa), Vegfa (Rno) | marker via orthology, IEA based on Vegfa (Rno)
- hgfa: implicated via orthology, IEA based on HGF (Hsa)
- ugt1a5: implicated via orthology, IEA based on UGT1A1 (Hsa)
- g6pc1a.1: marker via orthology, IEA based on G6PC1 (Hsa)
- tnfb (tumor necrosis factor b (TNF superfamily, member 2)): implicated via orthology, IEA based on TNF (Hsa)
- tlr4ba: marker via orthology, IEA based on Tlr4 (Rno)
- cxcl8a: marker via orthology, IEA based on CXCL8 (Hsa)
- ccl38.1: marker via orthology, IEA based on Ccl2 (Rno)
- csf3b: implicated via orthology, IEA based on CSF3 (Hsa)
- mdm2: marker via orthology, IEA based on Mdm2 (Rno)
- dll4: marker via orthology, IEA based on DLL4 (Hsa)
- dpydb: marker via orthology, IEA based on Dpyd (Rno)
- cabp1b: marker via orthology, IEA based on Cabp1 (Rno)
- cdkn1ca: marker via orthology, IEA based on Cdkn1c (Rno)
- cd40: implicated via orthology, IEA based on Cd40 (Rno)
- serpina1 (serpin peptidase inhibitor, clade A (alpha-1 antiproteinase, antitrypsin), member 1): implicated via orthology, IEA based on SERPINA1 (Hsa) | marker via orthology, IEA based on Serpina1 (Rno)
- ppox: implicated via orthology, IEA based on PPOX (Hsa)
- nudt1: marker via orthology, IEA based on Nudt1 (Rno)
- ugt1b5: implicated via orthology, IEA based on UGT1A1 (Hsa)
- mt-co2: marker via orthology, IEA based on Mt-co2 (Rno)
- si:ch73-208g10.1: marker via orthology, IEA based on Icam1 (Rno)
- abcc2: implicated via orthology, IEA based on ABCC2 (Hsa) | marker via orthology, IEA based on ABCC2 (Hsa)
- mxa (myxovirus (influenza) resistance A): implicated via orthology, IEA based on MX1 (Hsa)
- epob: implicated via orthology, IEA based on EPO (Hsa)
- mhc1uba: implicated via orthology, IEA based on HFE (Hsa)
- gstt1b: implicated via orthology, IEA based on GSTT1 (Hsa)
- zgc:101040: implicated via orthology, IEA based on NAT2 (Hsa)
- lpla: marker via orthology, IEA based on Lpl (Rno)
- mhc2dbb: implicated via orthology, IEA based on HLA-DQB1 (Hsa) | marker via orthology, IEA based on HLA-DPB1 (Hsa)
- zgc:153993: marker via orthology, IEA based on Bax (Rno)
- abcb11b: implicated via orthology, IEA based on ABCB11 (Hsa)
- ucp2: marker via orthology, IEA based on Ucp2 (Rno)
- tnfa: marker via orthology, IEA based on Tnf (Rno) | implicated via orthology, IEA based on TNF (Hsa), Tnf (Rno)
- rps10: marker via orthology, IEA based on Rps10 (Rno)
- fah (fumarylacetoacetate hydrolase (fumarylacetoacetase)): implicated via orthology, IEA based on Fah (Rno)
- hmgb1a: marker via orthology, IEA based on Hmgb1 (Rno)
- aldh2.2: marker via orthology, IEA based on Aldh2 (Rno) | implicated via orthology, IEA based on ALDH2 (Hsa)
- rela: marker via orthology, IEA based on Rela (Rno)
- casp3a: marker via orthology, IEA based on Casp3 (Rno)
- myca: marker via orthology, IEA based on Myc (Rno)
- notch1a: marker via orthology, IEA based on NOTCH1 (Hsa)
- caspb: marker via orthology, IEA based on Casp12 (Rno)
- gstt1a: implicated via orthology, IEA based on GSTT1 (Hsa)
- h2ax: implicated via orthology, IEA based on H2ax (Rno)
- si:ch73-59p9.2: marker via orthology, IEA based on Ggt1 (Rno)
- nos2b: marker via orthology, IEA based on Nos2 (Rno)
- mdh1ab: marker via orthology, IEA based on Mdh1 (Rno)
- atp7b: implicated via orthology, IEA based on Atp7b (Rno)
- bcl2a: marker via orthology, IEA based on Bcl2 (Rno)
- gpt: marker via orthology, IEA based on Gpt (Rno)
- serpine1: marker via orthology, IEA based on Serpine1 (Rno) | implicated via orthology, IEA based on SERPINE1 (Hsa)
- mxb: implicated via orthology, IEA based on MX1 (Hsa)
- hmgcs1: marker via orthology, IEA based on Hmgcs2 (Rno)
- admb: marker via orthology, IEA based on Adm (Rno) | implicated via orthology, IEA based on ADM (Hsa)
- ephb4a: marker via orthology, IEA based on EPHB4 (Hsa)
- mars1: implicated via orthology, IEA based on MARS1 (Hsa)
- pcna: marker via orthology, IEA based on Pcna (Rno)
- krt18a.1: implicated via orthology, IEA based on KRT18 (Hsa) | marker via orthology, IEA based on KRT18 (Hsa)
- pdgfbb: marker via orthology, IEA based on Pdgfb (Rno)
- hamp: marker via orthology, IEA based on Hamp (Rno)
- avp: implicated via orthology, IEA based on AVP (Hsa)
- adrb2b: marker via orthology, IEA based on Adrb2 (Rno)
- adma (adrenomedullin a): implicated via orthology, IEA based on ADM (Hsa)
- csf3a: implicated via orthology, IEA based on CSF3 (Hsa)
- comta: marker via orthology, IEA based on Comt (Rno)
- tlr9: marker via orthology, IEA based on TLR9 (Hsa)
- gclm: marker via orthology, IEA based on Gclm (Rno)
- serpina1l: marker via orthology, IEA based on Serpina1 (Rno) | implicated via orthology, IEA based on SERPINA1 (Hsa)
- serping1 (serpin peptidase inhibitor, clade G (C1 inhibitor), member 1): implicated via orthology, IEA based on SERPING1 (Hsa)
- nfkb1: implicated via orthology, IEA based on NFKB1 (Hsa)
- asl: marker via orthology, IEA based on Asl (Rno)
- si:rp71-1f1.5: implicated via orthology, IEA based on NAT2 (Hsa)
- lcat: marker via orthology, IEA based on Lcat (Rno)
- mhc2dcb: marker via orthology, IEA based on HLA-DPB1 (Hsa) | implicated via orthology, IEA based on HLA-DQB1 (Hsa)
- mhc1zca (major histocompatibility complex class I ZCA): implicated via orthology, IEA based on HFE (Hsa)
- gstm.1: implicated via orthology, IEA based on GSTM1 (Hsa) | marker via orthology, IEA based on Gstm1 (Rno)
- pygl (phosphorylase, glycogen, liver): implicated via orthology, IEA based on PYGL (Hsa), Pygl (Rno)
- urod: marker via orthology, IEA based on Urod (Rno)
- sod3b: implicated via orthology, IEA based on SOD3 (Hsa)
- mhc2daa: implicated via orthology, IEA based on HLA-DQA1 (Hsa)
- lipca (lipase C, hepatic type a): marker via orthology, IEA based on Lipc (Rno)
- nr1h4: marker via orthology, IEA based on Nr1h4 (Rno)
- ntd5: marker via orthology, IEA based on Apoh (Rno)
- hbl1: implicated via orthology, IEA based on MBL2 (Hsa)
- icam3: marker via orthology, IEA based on Icam1 (Rno)
- efnb2b: marker via orthology, IEA based on EFNB2 (Hsa)
- mhc1zja: implicated via orthology, IEA based on HFE (Hsa)
- comtb: marker via orthology, IEA based on Comt (Rno)
- actb2: marker via orthology, IEA based on Actb (Rno)
- gstp1.1 (glutathione S-transferase pi 1.1): implicated via orthology, IEA based on GSTP1 (Hsa) | marker via orthology, IEA based on Gstp1 (Rno)
- f3a: implicated via orthology, IEA based on F3 (Rno)
- mgst2: marker via orthology, IEA based on Mgst2 (Rno)
- il6: marker via orthology, IEA based on Il6 (Rno)
- gsta.1 (glutathione S-transferase, alpha tandem duplicate 1): marker via orthology, IEA based on Gsta4 (Rno)
- hnf1a: implicated via orthology, IEA based on HNF1A (Hsa), Hnf1a (Rno) | marker via orthology, IEA based on HNF1A (Hsa), Hnf1a (Rno)
- cyp1a: marker via orthology, IEA based on Cyp1a1 (Rno), Cyp1a2 (Rno)
- gstm.2 (glutathione S-transferase mu tandem duplicate 2): implicated via orthology, IEA based on GSTM1 (Hsa) | marker via orthology, IEA based on Gstm1 (Rno)
- si:busm1-194e12.8: implicated via orthology, IEA based on HLA-DQA1 (Hsa)
- gpx1b: implicated via orthology, IEA based on Gpx1 (Rno)
- tek: marker via orthology, IEA based on TEK (Hsa)
- eng: marker via orthology, IEA based on Eng (Rno)
- mhc1zfa: implicated via orthology, IEA based on HFE (Hsa)
- mhc1zba (major histocompatibility complex class I ZBA): implicated via orthology, IEA based on HFE (Hsa)
- ugt1a7: implicated via orthology, IEA based on UGT1A1 (Hsa)
- zgc:103601: implicated via orthology, IEA based on NAT2 (Hsa)
- stat3: implicated via orthology, IEA based on Stat3 (Rno)
- fgf21: marker via orthology, IEA based on Fgf21 (Rno)
- serpinc1: implicated via orthology, IEA based on SERPINC1 (Hsa) | marker via orthology, IEA based on Serpinc1 (Rno)
- jak2a: implicated via orthology, IEA based on Jak2 (Rno)
- bida: implicated via orthology, IEA based on Bid (Rno)
- scarb1 (scavenger receptor class B, member 1): marker via orthology, IEA based on Scarb1 (Rno)
- ggt1a: marker via orthology, IEA based on Ggt1 (Rno)
- glulb: marker via orthology, IEA based on GLUL (Hsa)
- f2: marker via orthology, IEA based on F2 (Hsa)
- rps6: marker via orthology, IEA based on Rps6 (Rno)
- si:ch211-217a12.1: marker via orthology, IEA based on Gpt (Rno)
- cps1: marker via orthology, IEA based on Cps1 (Rno)
- cyp2y3: implicated via orthology, IEA based on CYP2E1 (Hsa)
- efnb2a: marker via orthology, IEA based on EFNB2 (Hsa)
- baxa: marker via orthology, IEA based on Bax (Rno)
- hp: marker via orthology, IEA based on Hp (Rno)
- ahr1b: marker via orthology, IEA based on Ahr (Rno)
- krt8: implicated via orthology, IEA based on KRT8 (Hsa)
- zmp:0000000521: implicated via orthology, IEA based on SPIN4 (Hsa)
- myd88: marker via orthology, IEA based on Myd88 (Rno)
- bada: implicated via orthology, IEA based on Bad (Rno)
- cxcl8b.3: marker via orthology, IEA based on CXCL8 (Hsa)
- g6pd: marker via orthology, IEA based on G6pd (Rno)
- si:ch73-236c18.3: marker via orthology, IEA based on Ggt1 (Rno)
- cat: marker via orthology, IEA based on Cat (Rno)
- ugt1b3: implicated via orthology, IEA based on UGT1A1 (Hsa)
- nos2a: marker via orthology, IEA based on Nos2 (Rno)
- caspa (caspase a): marker via orthology, IEA based on Casp12 (Rno)
- mhc2d8.45b1: implicated via orthology, IEA based on HLA-DQB1 (Hsa) | marker via orthology, IEA based on HLA-DPB1 (Hsa)
- hmox1a: marker via orthology, IEA based on Hmox1 (Rno)
- ccl38.6: marker via orthology, IEA based on Ccl2 (Rno)
- cfh: marker via orthology, IEA based on Cfh (Rno) | implicated via orthology, IEA based on CFH (Hsa)
- ugt1b1 (UDP glucuronosyltransferase 1 family, polypeptide B1): implicated via orthology, IEA based on UGT1A1 (Hsa)
- abcg2a: marker via orthology, IEA based on Abcg2 (Rno)
- si:dkey-222n6.2: implicated via orthology, IEA based on KRT8 (Hsa)
- fas (Fas cell surface death receptor): marker via orthology, IEA based on Fas (Rno)
- gpt2: marker via orthology, IEA based on Gpt2 (Rno)
- krt18a.2: implicated via orthology, IEA based on KRT18 (Hsa) | marker via orthology, IEA based on KRT18 (Hsa)
- krt5 (keratin 5): implicated via orthology, IEA based on KRT8 (Hsa)
- ass1: marker via orthology, IEA based on Ass1 (Rno)
- alad: marker via orthology, IEA based on Alad (Rno)
- mmp15b: marker via orthology, IEA based on Mmp15 (Rno)
- tfpia: implicated via orthology, IEA based on TFPI (Hsa)
- si:dkey-222h21.12 (si:dkey-222h21.12): marker via orthology, IEA based on Ggt1 (Rno)
- aldh2.1: implicated via orthology, IEA based on ALDH2 (Hsa) | marker via orthology, IEA based on Aldh2 (Rno)
- faslg: marker via orthology, IEA based on Faslg (Rno)
- c3a.4: marker via orthology, IEA based on C3 (Rno)
- ugt1b2 (UDP glucuronosyltransferase 1 family, polypeptide B2): implicated via orthology, IEA based on UGT1A1 (Hsa)
- enpp2 (ectonucleotide pyrophosphatase/phosphodiesterase 2): marker via orthology, IEA based on Enpp2 (Rno)
- adipoqb: implicated via orthology, IEA based on Adipoq (Rno)
- ccr11.1: implicated via orthology, IEA based on Ccr5 (Rno)
- si:dkey-22n8.3: marker via orthology, IEA based on Atp5pf (Rno)
- thbd: implicated via orthology, IEA based on THBD (Hsa)
- fgg: marker via orthology, IEA based on Fgg (Rno)
- ccl35.2: marker via orthology, IEA based on Ccl2 (Rno)
- mgst3a: marker via orthology, IEA based on Mgst3 (Rno)
- mycb: marker via orthology, IEA based on Myc (Rno)
- mhc1uma: implicated via orthology, IEA based on HFE (Hsa)
- polg: implicated via orthology, IEA based on POLG (Hsa)
- gsk3ba: implicated via orthology, IEA based on Gsk3b (Rno)
- atp5pf: marker via orthology, IEA based on Atp5pf (Rno)
- sod1 (superoxide dismutase 1, soluble): implicated via orthology, IEA based on SOD1 (Hsa)
- spinb: implicated via orthology, IEA based on SPIN4 (Hsa)
- mdh1aa: marker via orthology, IEA based on Mdh1 (Rno)
- nfe2l2a: marker via orthology, IEA based on Nfe2l2 (Rno)
- il1fma: implicated via orthology, IEA based on IL1RN (Hsa), Il1rn (Rno)
- adipoqa: implicated via orthology, IEA based on Adipoq (Rno)
- gclc (glutamate-cysteine ligase, catalytic subunit): implicated via orthology, IEA based on Gclc (Rno)
- mbl2: implicated via orthology, IEA based on MBL2 (Hsa)
- si:zfos-411a11.2: implicated via orthology, IEA based on CYP2E1 (Hsa)
- focad (focadhesin): implicated via orthology, IEA based on FOCAD (Hsa)
- rps9: marker via orthology, IEA based on Rps9 (Rno)
- ada: marker via orthology, IEA based on Ada (Rno)
- sod3a (superoxide dismutase 3, extracellular a): implicated via orthology, IEA based on SOD3 (Hsa)
- pdgfba: marker via orthology, IEA based on Pdgfb (Rno)
- ssu72: implicated via orthology, IEA based on Ssu72 (Mmu)
- si:ch211-140m22.7: marker via orthology, IEA based on Atp5pf (Rno)
- dnaja2b: marker via orthology, IEA based on Dnaja2 (Rno)
- badb: implicated via orthology, IEA based on Bad (Rno)
- cfhl2: implicated via orthology, IEA based on CFH (Hsa) | marker via orthology, IEA based on Cfh (Rno)
- casp3b (caspase 3, apoptosis-related cysteine peptidase b): marker via orthology, IEA based on Casp3 (Rno)
- abcb4: implicated via orthology, IEA based on ABCB1 (Hsa)
- dpyda: marker via orthology, IEA based on Dpyd (Rno)
- ikbkg: implicated via orthology, IEA based on Ikbkg (Rno)
- selplg: implicated via orthology, IEA based on Selplg (Rno)
- slc10a1: marker via orthology, IEA based on Slc10a1 (Rno)

Identifier: DOID:409
Synonyms: disorder of liver; hepatic disorder; liver diseases; Liver Dysfunction; Liver Dysfunctions
Parent terms: is a endocrine system disease; is a hepatobiliary disease
Child terms with annotated genes: glycogen storage disease IX (5); tyrosinemia type II (1); polycystic liver disease (9); renal-hepatic-pancreatic dysplasia (2); immunodeficiency 90 (1); liver glycogen storage disease (1); alcohol-associated liver disease (209); craniofaciocardiohepatic syndrome (1); mitochondrial DNA depletion syndrome 6 (3); immunoglobulin light chain amyloidosis (2); COACH syndrome (3); hepatorenal syndrome (2); alveolar echinococcosis (7); alpha 1-antitrypsin deficiency (7); clonorchiasis (2); opisthorchiasis (1); cystic echinococcosis (8); intrahepatic cholestasis (127); hepatitis (336); hepatic vascular disease (81); glycogen storage disease VI (1); liver cirrhosis (422); Wilson disease (9); hepatopulmonary syndrome (7); Parasitic Liver Diseases (11); Hepatic Insufficiency (31); Hepatic Porphyrias (25); Liver Neoplasms (645); Liver Injury (3); Zellweger syndrome (22); visceral leishmaniasis (25); steatotic liver disease (345); toxocariasis (1)
